# regulation of fibroblast growth factor receptor signaling pathway (GO:0040036)

Organism: Mus musculus
Source: miEAA, GO Annotations indirect mature

microRNAs (14):
mmu-miR-129-5p mmu-miR-133a-3p mmu-miR-204-5p mmu-miR-206-3p mmu-miR-211-5p mmu-miR-23a-3p mmu-miR-27a-3p mmu-miR-2861 mmu-miR-3082-3p mmu-miR-338-3p mmu-miR-34c-5p mmu-miR-455-3p mmu-miR-467g mmu-miR-5101
